Organism: Mus musculus
Source: Gene Ontology annotations
Aspect: biological process
Evidence codes: EXP inferred from experiment; IDA direct assay; IEA electronic annotation; IMP mutant phenotype; ISO sequence orthology

Genes annotated directly (9):
- App (amyloid beta precursor protein): involved in, ISO
- Flot1 (flotillin 1): involved in, IEA; ISO
- Arl6ip5 (ADP-ribosylation factor-like 6 interacting protein 5): involved in, ISO
- Gfap (glial fibrillary acidic protein): acts upstream of or within, IMP (regulates neurotransmitter uptake) PMID:15135219
- Itgb3 (integrin beta 3): involved in, IEA
- Syngr3 (synaptogyrin 3): involved in, ISO
- Itgb1 (integrin beta 1 (fibronectin receptor beta)): involved in, IEA
- Drd3 (dopamine receptor D3): involved in, EXP (occurs in dopaminergic synapse; occurs in striatum) PMID:27393374; IDA (occurs in dopaminergic synapse; occurs in striatum) PMID:27393374
- Drd2 (dopamine receptor D2): involved in, EXP (occurs in dopaminergic synapse; occurs in striatum) PMID:12223553; IDA (occurs in dopaminergic synapse; occurs in striatum) PMID:12223553; IMP (occurs in dopaminergic synapse; occurs in striatum) PMID:12223553

Further genes annotated to more specific terms (12):
Prkn Rab3b Snca Tor1a Gpm6b Per2 Slc18a1 Nos1 Slc17a8 Fev Gdnf Nat8l

GO term: regulation of neurotransmitter uptake
Any process that modulates the frequency, rate or extent of the directed movement of a neurotransmitter into a neuron or glial cell.
Identifier: GO:0051580
Synonyms: regulation of neurotransmitter import; regulation of neurotransmitter reuptake
Parent terms: is a regulation of neurotransmitter transport
Regulates: regulates neurotransmitter uptake
Child terms with annotated genes: negative regulation of neurotransmitter uptake (4); positive regulation of neurotransmitter uptake (6); regulation of dopamine uptake involved in synaptic transmission (6); regulation of serotonin uptake (6); regulation of glutamate uptake involved in transmission of nerve impulse (3)
